PFOCR Pathways 2023
Organism: Homo sapiens
Source: Enrichr
Each entry lists genes read from a pathway figure of a published paper.

RHEB, CDK4, ATF6, MTOR, NDRG1 (PMC6747268 F4)
CDK6, CDK4, CDK2, ATM, ATR, CDKN3 (PMC6747293 F1)
SRC, CD63, ALCAM, MMP2, CD6, CDC42 (PMC6747541 F3)
USP25, IRS1, LRP1, KIF5B, AKT2 (PMC6747935 F2)
EPO, SPHK1, ULK1, MTOR, EPOR, ATG5, ATG13, ATG12 (PMC6748125 F6)
KDSR, ALOX5, LCAT, LTA4H, LTC4S (PMC6749452 F8)
C5, C5AR2, TCN1, CYP2E1, TLR4, C3 (PMC7641541 F3)
MYD88, IRF4, IFNG, AKT1, CD28, TNF, TLR7, MTOR (PMC6751247 F7)
AIM2, TBK1, IRF3, DDX41, CGAS (PMC6753173 F4)
GSN, POR, CFL1, RHO, ERF, CP, TERF2, CDC42 (PMC4618674 F2)
CSF1, APOA1, DMBT1, TIMP2, S1PR3, ENG, RHOB (PMC6754502 F5)
SMAD4, BAMBI, IFNG, FST, THBS1, TGFBR1, NODAL (PMC6755424 F7)
SMAD5, SMAD4, SMAD1, ATM, CDC25A, MDM2 (PMC3614663 F1)
EGF, GSK3B, SLC38A1, CTNNB1, FHL2 (PMC6757184 F1)
APP, EGF, APC, HGF, GAB1, MTOR, NODAL, EGFR (PMC6757413 F4)
BCL9, APC, CDH1, ERBB2, ERBB3, EGFR (PMC6857109 F1)
MAP4K1, CDK6, CDH1, CDK4, PDCD4, EZH2 (PMC6759660 F2)
EPO, CBS, FECH, ALAS2, EPOR, JAK2 (PMC6760157 F6)
ACE2, ADAM17, IFNG, TMPRSS2, ATR (PMC7191280 F1)
MYD88, SMO, MOG, TRAF6, UBD, TNF, TLR4, ABCF1 (PMC6761106 F2)
CDK9, RELA, IL6, TRAF1, TRAF3, TNIP1, NFKB2 (PMC4068075 F3)
BAD, XPA, XPC, BID, MCL1 (PMC6199368 F5)
UVRAG, SMURF1, ATG101, WWP1, ULK1, ATG7, ATG13 (PMC6763782 F3)
CD59B, STAT3, CD59, CD55, SH3BGR, JAK2, CD55B (PMC4937026 F4)
ZBP1, TBK1, IRF3, DDX41, CGAS (PMC6768428 F1)
CASP8, CASP9, TRADD, CASP3, FADD (PMC6769439 F8)
ARC, RP2, REN1, POMP, IFNG, RPA2, RPA3, REN (PMC6769444 F5)
STAT3, KRAS, TPPP, NOX1, EGFR (PMC6769561 F2)
SRC, EGF, STAT3, GRB2, MTOR, CBL, EGFR (PMC6769649 F3)
CCRL2, CMKLR1, ROR1, DCN, CMKLR2 (PMC6769682 F5)
SRC, ENDOG, DIABLO, MTOR, BID (PMC6769685 F5)
CCS, COX17, LOX, ATP7B, ATP7A, SOD1, ATOX1 (PMC6769697 F1)
TDO2, KYNU, IFNG, ARNT, AHR, IDO1, IDO2 (PMC6964670 F2)
PDGFRB, PDGFRA, PC, PCX, FGFR1, FGF2, FGFR2 (PMC5798893 F7)
BDNF, TRAF6, RAC1, CRK, FRS2, GRB2, SHE (PMC6770103 F4)
TRA, TRADD, FADD, TRAF2, MLKL (PMC6770144 F2)
MMP7, GSK3B, APC, PDK1, MTOR, LGR5 (PMC6770178 F1)
XBP1, NOX4, BAX, ATF6, ATF4 (PMC6770252 F3)
IRS1, RHEB, TSC2, RICTOR, MTOR, ATG13 (PMC5892236 F1)
FH, PDHX, MAL, IDH2, RPE, CIT, FLNB (PMC6770389 F1)
